Disease: autosomal dominant intellectual developmental disorder 55
Species: Danio rerio
Database: Alliance of Genome Resources disease annotations
Description: An autosomal dominant intellectual developmental disorder that is characterized by onset of myoclonic seizures in the first years of life, global developmental delay, intellectual disability, speech delay and ataxic gait that has material basis in heterozygous mutation in the NUS1 gene on chromosome 6q22.
Identifier: DOID:0080227
Synonyms: autosomal dominant intellectual developmental disorder 55 with seizures; autosomal dominant mental retardation 55; autosomal dominant mental retardation 55 with seizures; INTELLECTUAL DISABILITY, AUTOSOMAL DOMINANT 55, WITH SEIZURES; MRD55
Parent terms: is a autosomal dominant intellectual developmental disorder
Evidence codes: IEA electronic annotation

Associated genes (1):
- nus1 (NUS1 dehydrodolichyl diphosphate synthase subunit): implicated via orthology, IEA based on NUS1 (Hsa), Tango14 (Dme)
